Organism: Homo sapiens
Source: Human Phenotype Ontology gene annotations

Genes with this phenotype in their diseases (1):
- SLC25A15 (solute carrier family 25 member 15): Hyperornithinemia-hyperammonemia-homocitrullinuria syndrome (ORPHA:415, very frequent)

Further genes annotated to more specific terms (24):
- AASS (aminoadipate-semialdehyde synthase)
- ALDH18A1 (aldehyde dehydrogenase 18 family member A1)
- ASL (argininosuccinate lyase)
- ASS1 (argininosuccinate synthase 1)
- ATP5F1A (ATP synthase F1 subunit alpha)
- CA5A (carbonic anhydrase 5A)
- CPS1 (carbamoyl-phosphate synthase 1)
- MRM2 (mitochondrial rRNA methyltransferase 2)
- MT-ATP6 (mitochondrially encoded ATP synthase 6)
- MT-ND1 (mitochondrially encoded NADH dehydrogenase 1)
- MT-ND2 (mitochondrially encoded NADH dehydrogenase 2)
- MT-ND3 (mitochondrially encoded NADH dehydrogenase 3)
- MT-ND4 (mitochondrially encoded NADH dehydrogenase 4)
- MT-ND5 (mitochondrially encoded NADH dehydrogenase 5)
- MT-ND6 (mitochondrially encoded NADH dehydrogenase 6)
- MT-TK (mitochondrially encoded tRNA lysine)
- MT-TL1 (mitochondrially encoded tRNA leucine 1 (UUA/G))
- MT-TV (mitochondrially encoded tRNA valine)
- MT-TW (mitochondrially encoded tRNA tryptophan)
- NAGS (N-acetylglutamate synthase)
- OTC (ornithine transcarbamylase)
- PCK1 (phosphoenolpyruvate carboxykinase 1)
- SLC25A13 (solute carrier family 25 member 13)
- SLC7A7 (solute carrier family 7 member 7)

Phenotype: Abnormal circulating citrulline concentration
Any deviation from the normal concentration of citrulline in the blood circulation.
Identifier: HP:0011965
Synonyms: Abnormal citrulline level
Parent terms: is a Abnormal circulating non-proteinogenic amino acid concentration
Child terms with annotated genes: Decreased circulating citrulline concentration (19); Elevated circulating citrulline concentration (5)
